# PLOD1

Organism: Homo sapiens
Source: Enrichr library BioPlex 2017
Set type: proteins that physically interact with the named protein or belong to its complex
Resource: http://bioplex.hms.harvard.edu/

Genes (36):
- COL6A2 (collagen type VI alpha 2 chain)
- COL4A2 (collagen type IV alpha 2 chain)
- PLK4 (polo like kinase 4)
- HNRNPA1 (heterogeneous nuclear ribonucleoprotein A1)
- KIF18B (kinesin family member 18B)
- ODF2 (outer dense fiber of sperm tails 2)
- HNRNPH2 (heterogeneous nuclear ribonucleoprotein H2)
- C9orf40 (chromosome 9 open reading frame 40)
- PRRC2B (proline rich coiled-coil 2B)
- P3H4 (prolyl 3-hydroxylase family member 4 (inactive))
- COL5A1 (collagen type V alpha 1 chain)
- PLOD2 (procollagen-lysine,2-oxoglutarate 5-dioxygenase 2)
- KIF1B (kinesin family member 1B)
- PABIR2 (PABIR family member 2)
- COL4A5 (collagen type IV alpha 5 chain)
- COL18A1 (collagen type XVIII alpha 1 chain)
- COL1A1 (collagen type I alpha 1 chain)
- CHERP (calcium homeostasis endoplasmic reticulum protein)
- NFATC1 (nuclear factor of activated T cells 1)
- COL25A1 (collagen type XXV alpha 1 chain)
- ALG13 (ALG13 UDP-N-acetylglucosaminyltransferase subunit)
- P3H3 (prolyl 3-hydroxylase 3)
- KDM3B (lysine demethylase 3B)
- FOXA1 (forkhead box A1)
- DUSP11 (dual specificity phosphatase 11)
- COLQ (collagen like tail subunit of asymmetric acetylcholinesterase)
- HNRNPH1 (heterogeneous nuclear ribonucleoprotein H1)
- ZNF106 (zinc finger protein 106)
- COL6A1 (collagen type VI alpha 1 chain)
- COL14A1 (collagen type XIV alpha 1 chain)
- COL4A1 (collagen type IV alpha 1 chain)
- COL2A1 (collagen type II alpha 1 chain)
- MEX3D (mex-3 RNA binding family member D)
- U2SURP (U2 snRNP associated SURP domain containing)
- RBM7 (RNA binding motif protein 7)
- COL4A6 (collagen type IV alpha 6 chain)
